# sodium channel complex

Organism: Caenorhabditis elegans
Source: Gene Ontology annotations
Aspect: cellular component
Evidence codes: IBA biological aspect of ancestor

An ion channel complex through which sodium ions pass.

Genes annotated directly (1):
- unc-80 (Protein unc-80): part of, IBA

Identifier: GO:0034706
Parent terms: is a cation channel complex
